# LARS

Organism: Homo sapiens
Source: Harmonizome dataset Pathway Commons Protein-Protein Interactions
Set type: interacting protein
Association: protein-protein associations from low-throughput or high-throughput protein-protein interaction data
Measurement: association by data aggregation

leucyl-tRNA synthetase. This gene encodes a cytosolic leucine-tRNA synthetase, a member of the class I aminoacyl-tRNA synthetase family. The encoded enzyme catalyzes the ATP-dependent ligation of L-leucine to tRNA(Leu). It is found in the cytoplasm as part of a multisynthetase complex and interacts with the arginine tRNA synthetase through its C-terminal domain. Alternatively spliced transcript variants of this gene have been found; however, their full-length nature is not known. [provided by RefSeq, Jul 2008] (NCBI Entrez Gene Database, 51520)

Genes (1649):
DDX46, IDS, IDH1, EFTUD2, JUP, SRPRB, HTATSF1, CTSH, UTP3, GNAI3, H4C6, STUB1, MICOS13, CRYBG1, OSBPL8, PGRMC1, ARHGEF2, TUBB3, GNA12, CFAP410, HNF4A, PPP2R2A, CDK2AP1, ERP44, SCCPDH,
DCD, BAG6, EPRS1, EIF3G, SRRM1, SLC25A24, APEH, MAGED1, FASTKD2, PFAS, TMED2, HEXIM1, SMU1, SNRNP40, RPS6KA2, KLC1, GRK2, ZYX, SYMPK, GLUD1, RXRB, ACOT9, PPP1CC, SQSTM1, YBX1,
ATP2B2, PRDX2, SMARCAL1, MAP4K4, PUS1, PES1, KRT9, POLR1G, GTF3C6, SEC24C, TCP1, PPP6C, TBK1, SRSF11, ARRB1, SF3B4, YWHAZ, ATXN10, H1-4, PPP2CA, SYK, KRT2, CD2AP, RPS24, SNRPB2,
MYO18A, TNK1, TOP2A, DUS3L, WDR77, RCN2, NME2, DDX20, ARG1, MAD2L1, NOL8, MAP2, FARSB, FSCN1, GLRX3, CYRIA, EIF2S1, DDX56, CCDC86, SUMO3, XPO1, NAP1L1, RPS19BP1, ARCN1, EIF2S2,
SQOR, TECR, NARS1, DDX42, ZCCHC3, EIF4H, SLTM, TMEM33, TRA2B, NAPA, C19orf53, UBE2M, RFC5, HDAC6, ETFA, RANBP2, EIF4E, ITGA5, LGALS3BP, MYO1F, DNAJC9, ATP1A3, ANXA2, PHB2, IQGAP3,
PRKCA, SRPK1, SPTBN1, LSM2, PSMD3, PRDX1, ADD3, FKBP8, AFDN, ACLY, BANF1, SNRPD1, NDUFS3, SEPTIN2, HNRNPH2, GTF3C5, OLA1, PPP6R3, DAP3, EML4, FLG2, TRAFD1, HSPB1, MAT2A, CHI3L1,
FAF2, TIAL1, CSNK2B, EXOC5, SART1, ANP32B, C1QBP, FBL, AAK1, UTP18, RSL1D1, HSPD1, PLS3, PSMD7, SLC39A7, NOLC1, GARS1, TOMM34, H3-4, DARS2, ALAD, HBG2, HMGA1, PSMC5, UPF1,
RPP30, SLC1A3, CTCF, KRT77, SMARCB1, CAPN1, ATAD1, PECR, RPS4Y2, CAVIN3, ADGRV1, IFIH1, LIG3, NAT10, HNRNPF, LETM1, ACTG1, HMMR, TARS1, RPL26L1, LUC7L2, PDCD7, LONP1, ATP2B3, CPSF7,
DSC1, NOA1, BCAP31, CCNT1, PIP4K2A, MARK4, YWHAQ, TRIM29, PPP1R10, CAPRIN1, SLC25A13, RBM10, YTHDF3, PDPK1, ATP2B4, SUB1, HADHA, PDIA4, HSP90AB4P, ALG1, SAFB2, NUP205, G3BP2, NIP7, GNB1L,
SLC25A3, HNRNPAB, RBM17, XPC, MRE11, AUH, PSMC6, CSE1L, RPL35A, MRPS28, GP1BB, SNRPA1, ULK3, TFAM, RPL7A, TPP1, GTF2I, SERBP1, RPTOR, RPS15A, AP2M1, GSK3A, ATP2A2, GTF2E1, NIPSNAP2,
SEC23B, RPL18A, KRT6A, DPM1, SDF2L1, ABCE1, XIRP1, TFG, PLCD3, PRMT5, PIGK, HMGB2, TAF15, RPS6KA1, PSMD1, FYTTD1, SLC25A6, PIN1, ATP5F1A, POP4, PSMA6, NARF, RFC1, YES1, AP2A1,
TAGLN2, SEPTIN9, KRT16, MED1, RPL12, MTREX, TRIM33, AXIN1, DARS1, TUBB4A, TPR, ALDOA, SNRPF, RPL6, SSR1, RRP12, PUF60, LDHA, FANCI, EEF2, NOB1, ACSM3, SOX15, HP1BP3, IGHG1,
ILF2, WASHC5, SACK1H, MAGED2, MTDH, CTPS2, MRPS31, MAPK8, DNAJB1, H1-10, CPT1A, FUS, GPATCH4, RARS2, SEC61B, DDA1, NPM1, RASAL3, CAPZB, MELK, PPP1CA, PLAA, RPL36A, THUMPD1, CCT4,
ASAH1, COPB1, ATP5PD, CDK3, IPO7, MYO1E, SF1, PRKACA, CTNNA1, FRG1, SLC27A2, RPL10A, ABCD1, SRSF2, MTHFD1L, TUBAL3, AIFM1, FAM110B, ATL3, IMPDH2, S100A11, STK3, SPR, SERPINB12, RPL23A,
GALK1, RPS21, LSM6, NCAPD3, TSLIG3A, DYNLL2, GSN, MAP1B, SCAMP3, SEC31A, A1CF, PIMREG, NUSAP1, RPL29, HNRNPUL1, G3BP1, DRG1, MRPL12, DNAH1, EEF1G, DDX3Y, CTPS1, QARS, EIF3M, PSME3,
H1-1, USP15, BACH1, ANP32A, CCT2, UBR4, POLR2C, MRPS18B, RNH1, IQGAP1, GART, PPIL1, VCAM1, HIGD1A, HARS1, MAP3K11, CSTF2, GAK, SMC4, LYPLA2, CRKL, PEG3, DNM1L, ERH, SRSF5,
DECR1, TRIM21, ACOT8, CANX, KRT15, H1-5, CDC42EP1, PSMD9, GTPBP1, GRIA4, IPO9, TTC9C, HBG1, PRPF8, RBM39, MAPRE1, MIF, HSP90AB1, PDCD6IP, CPSF1, UBA1, HBE1, MAGOH, RPA1, CROCC,
CAD, PRPF19, SSR3, DNAJB11, EIF2S3, ULK1, DHX9, PEG10, ATP5MK, LDHB, RRAGB, TUFM, RBM26, COPB2, MACROD1, NOP53, POLR1A, ADRM1, TUBA1B, CAMK2D, NUP210, MCM3, PDCD6, PFDN2, MET,
PRPF31, DHCR24, STAT2, DDX18, IGF2R, RPL31, GSTP1, TGM3, ADAMTSL4, TSLIG2, SSR4, RANGAP1, RPN2, EIF3A, EIF4B, TSN, TP53, RPS25, PSMB1, DDX55, LYPLAL1, SUMO2, CEPT1, TIA1, SEPTIN7,
CAP1, RAP2B, CLIC1, RPS23, ACTN2, ATP1A4, KRT80, PIM1, GFPT1, DCAF1, SURF4, IPO8, TOMM70, VPS33B, SETX, THRAP3, S100A10, TYMS, HSPE1, IDH3A, HYOU1, SRP14, LTA4H, MARK3, M6PR,
DNAJC13, SLC25A5, NTPCR, AKAP8, DLST, PRKACB, MYH4, SSRP1, CCT5, LRRC47, APC, CDC37, TMPO, BUB3, MRPS27, PPIL4, DDX39B, CNOT1, RPS27, ETF1, DDX21, TP53BP1, SH3BP1, CDK17, SUPT5H,
PRKAG1, COL8A1, LARP1B, SLC3A2, KPNA2, ASF1A, TUBA1C, POLRMT, RPL21, EGFR, OGDHL, MBNL1, MRPS15, PI4KA, POLR3A, PSMA4, RPS6KA3, RPL7, CDK1, SDCBP, TIMMDC1, CNOT11, SND1, PIK3R2, EMG1,
SFPQ, TBC1D15, S100A8, DHX30, ERLIN1, SREK1, RPS26, PNO1, HSP90B1, TNPO2, LSM1, TIMM13, CYB5R3, LRPPRC, ITGB4, CLGN, SNU13, ACACA, CAPZA1, DYNC1LI2, PABPC1, HDAC1, PSMD6, ATP5F1D, AGPAT5,
PCM1, MAPK1, MRPL15, DDX28, AK2, BLVRB, TOE1, DYNC1LI1, RELA, SRPRA, RPS7, UBE3C, ACTC1, KRT5, NOP16, PRR4, ZNF787, PLRG1, PNP, DNMT1, SEC22B, USP10, KCTD12, DNAJC10, GRK3,
RPL8, CCT3, PRRC2C, RPS13, SNRPC, LAP3, SF3B3, RAC1, PLOD1, TTN, EEF1D, RAVER1, KIF5B, AP1G1, RRM1, MOGS, PCMTD2, HAT1, CTNNB1, ALYREF, RPL4, DDX1, RAP1B, EBNA1BP2, MCM2,
TRMT61A, KLHL40, VIM, DNM2, MARCKS, SLC25A21, STT3A, CUL3, UCK2, SEC31B, STK10, DHX15, MTHFD2, PRRC2A, FUBP1, GTPBP4, PRKAB1, HSPBP1, HSD17B12, ATP6V1B2, ILKAP, DDX54, PHGDH, DCAF11, SART3,
MTOR, MTA2, ATXN2L, ZCCHC8, MYL6, DYNC1H1, SDCCAG8, XRCC5, NRDC, ALDH9A1, INPPL1, BOLA2, RB1CC1, NOP14, ZC3H15, EIF3I, RRP36, KPNB1, HSPA8, ALDH3A2, UTP23, PUS7, VAMP8, SLC25A4, BCLAF1,
SYNE1, DTYMK, GRWD1, HSP90AA2P, IK, NOMO1, ALB, THOC2, NAA38, GAPDH, UTP14A, DDX23, NRBF2, CALD1, EXOSC6, IKBKE, HRNR, PPA1, DBR1, ITGB2, CSTF3, MTHFD1, MLF2, RPS29, MRPS23,
FCF1, FOXO3, MRPL48, AFG3L2, ATP5ME, STAU1, HNRNPA0, LSM4, NAA15, COPE, RTCB, ABCF1, HNRNPK, ATP1A1, XRCC4, DSP, EXOSC10, SRSF6, CLTA, MRPL18, GVINP1, POLR3C, PLK1, FLNC, EIF3C,
UNC45A, TSR1, RPS15, EIF4G2, GTF3C2, ABCD3, VCP, RNPC3, YARS2, PPP1CB, GRB2, LRRC8C, SLC1A5, VAPA, UFL1, RPL13, RRS1, PGAM5, MYH9, ILF3, CNOT3, LCP1, ERGIC3, XRCC6, ELAVL1,
XRCC1, SMURF2, MCM5, MICU1, GOLGA2, FIP1L1, PRPF6, DDRGK1, PPP2R5C, RBBP4, CAMKK2, HSP90AB2P, ENO1, SYNCRIP, MARK2, NSF, AURKB, CYFIP1, RBM15, PTCD3, VPS35, MPO, SMC2, PSMA2, GFPT2,
TIMM50, GNAS, DPY30, GTF2B, EXOSC5, NUCLEOLIN, EPB41L1, STAT5B, U2SURP, SFXN3, GIPC1, BAG2, RCC1, ERLIN2, AMBRA1, CLTC, CLN6, PRKDC, RARS1, LIN7C, YARS1, UTRN, TARDBP, STXBP2, CHMP2A,
NCSTN, MRPL9, AQR, ALKBH5, ZMAT5, RRAGD, RPLP0, ASF1B, YBEY, GNAI2, TOX4, MCM7, RPLP1, HSD17B10, PFKL, ATP5F1C, MRPS17, HAX1, SNX3, RPN1, TOP1, POLDIP2, SMC3, VDAC2, RPL24,
DNAJA4, RBM27, ARFGEF2, SNRPD3, SACK1D, NELFB, RRAGA, KIF5A, GNL2, TRIP13, HK1, RPS28, NOP56, ARHGEF17, MDN1, API5, RPL27, ATP6V1H, DKC1, GEMIN4, SLC7A5, RPL13A, MACROH2A1, SUPT16H, GEMIN5,
ARHGEF7, SNRNP70, ACOX1, MAGT1, SUGP2, MRPS11, DDX17, RBM42, KLB, NXF1, SLC25A10, AZI2, DDX5, CSNK2A1, LAMB2, FOXK2, PRKAA2, SMARCA5, CTSD, RPS9, AGK, SPTAN1, HARS2, PSPC1, THBS1,
TENT4A, DOCK8, DDX3X, WDR36, SSB, GATAD2A, PELO, RAB7A, RPL5, YWHAH, ELMO2, KRT1, SLC25A19, HSPA9, RPP38, ATAD3C, IGF2BP2, PSMC1, ATIC, RPS10, GTPBP10, IST1, PICALM, HNRNPR, OPLAH,
SF3B1, GOLGB1, PTBP3, IFI16, RBM12, DAZAP1, POLD1, TUBB2B, HNRNPA3, NDUFS1, STIP1, LARP4, CPSF6, TXN, CAPNS1, DSG1, FDFT1, ME2, TRAP1, EIF3H, PGK1, TRIM25, SSBP1, EIF3L, NOC2L,
KRT73, MRPS34, DNM3, KRT6B, VIPAS39, RAD50, UBE2NL, PSMC4, POLR2B, PSMD4, TNPO1, STK33, TARS2, POLDIP3, SACS, GMPS, IKBKG, CARS1, KTN1, DHX8, RPL18, ZC3HAV1, DYNC1I2, AARS1, KRT4,
SIK2, SEC63, CTNND1, RPS14, PDHA1, CDIPT, AURKA, ZMPSTE24, GPKOW, PABPC4, RPS17, KHDRBS1, XRN2, RPL10, EZR, SDF4, IKBKB, BUD23, CLPX, NDUFA2, RPL15, AIMP1, MRM1, UBL5, PFKP,
PSMD13, NARS2, CALCOCO2, RPS6KA6, OTULINL, PPID, XAB2, ALDH1L2, AP2B1, MRPS18C, SCO2, EXOSC4, MSH2, MEMO1, CAMK2G, SLC25A11, KCNAB2, ACTN3, PGD, PCBP2, RNPEP, HDAC5, DHX38, OGT, TUBB4B,
SRSF4, TRMT112, SLC16A1, EPS15L1, PKN1, ARPC3, GTF3C4, POLR1C, H2BC13, PARN, SNRPE, ACTR3, OSGEP, RBMX, ZC3H4, KRT17, SRM, BMP2K, MPG, RUVBL1, MVP, SEPSECS, ZNF326, CKAP4, OTUD4,
EIF4G3, ALDH2, PRDX6, CBL, NIBAN1, SIK3, H1-2, HNRNPA1, CNP, ITGA4, APRT, POLR2I, ECPAS, PYCR3, ACAT1, VDAC1, SAR1B, RPS8, EIF3B, PKM, SCAP, NCKAP1L, BMS1, PSMB4, DLAT,
HIP1R, CCDC88C, POLR2A, LYZ, BZW2, TUBA4A, HSP90AA4P, CSTF1, TRIM28, CNOT10, NEDD8, RPL27A, SLC25A1, VTA1, HSPA1B, UBA7, KIF5C, HBA2, STON2, HNRNPA2B1, PRKCD, MRTO4, ACO2, LGALS1, TBKBP1,
ACTG2, STAT1, CHLSN, YWHAB, ALDH7A1, FER, HERC1, ZWILCH, CKAP5, CSNK1D, PABPN1, ESF1, DDX50, CORO7, FAR1, MRPL41, BSG, RCC2, NUP214, USP39, PRPF4, CCT7, PAFAH1B3, LPCAT1, TMTC2,
EIF4A1, DCTN2, SNRNP200, S100A9, UBA5, HIP1, PCBP1, STOM, HNRNPUL2, SCFD2, VCL, ITSN2, ZC3H11A, NOP2, CAMSAP2, ESYT1, CHCHD3, DCAF17, SNRPA, DDOST, SRSF7, DIAPH1, RPL26, KRT19, DNAJA2,
CHMP4B, MRPS2, PSMA1, GSK3B, RBM3, SF3A2, LRRFIP2, XPOT, CUL4A, MAP1S, PRKCI, SF3B2, ATP4A, TANK, ZFR, RTRAF, IGF2BP3, NPEPPS, GYS1, PUM1, ACTL6A, TUBA1A, VARS1, NEK9, RPL30,
PPP2R5E, UHRF1, ACTR2, AIMP2, YWHAG, PDIA6, EIF3E, RBBP7, PA2G4, FLOT1, NOC3L, NUP93, SGPL1, BABAM2, CDC42, CAPN2, DIAPH3, ATP2A3, SRRT, ANKHD1, MICU2, SUN2, CELF1, HNRNPC, SCAF11,
NUMA1, PTGES3, PPP2CB, CARD9, ASPH, CHCHD1, TJP2, RPS6, COASY, RPL32, HSPH1, SCRIB, KRT8, IGF2BP1, PSMC2, WDR6, HADHB, SNRPD2, RFC2, DYNLL1, CLASP2, KDELR2, CDC14A, NUP188, RPS11,
TCF20, STRAP, LSM3, RPS16, FLNA, HNRNPD, FGFBP1, EPPK1, WARS1, LPCAT2, PTK2B, RBM14, EIF4G1, ELOB, RPL11, COPG2, PARP1, PRKAA1, CHD4, CCAR1, TEX15, U2AF2, RPL19, DIS3, IDH2,
PSMD14, RPL37, ATP2A1, PTRH2, AGRN, ZC3H14, LUC7L, TCERG1, RPS12, RPL23, CBR1, RRBP1, EIF4A3, MRPL40, POLD2, CSDE1, FOXK1, BCAS2, CPSF3, PDCD10, RALY, ANXA1, HSD17B4, BBS9, U2AF1,
CLPP, RPS3A, TMEM109, PTPN11, CSNK1A1, MPHOSPH10, SMCHD1, NMT1, SRSF3, NOM1, USP7, DBN1, CACYBP, PRP4K, DPYSL2, RAB10, ASCC3, ATP1A2, MRPS9, QKI, LSM14A, RBM19, RAC2, ANKRD17, ATP5PO,
HBZ, PRKAG2, NSUN2, MRPL19, UBAP2L, MCM4, IMMT, IPO5, TMEM214, GNA13, COLGALT1, RPL14, SUPT4H1, ASNS, TSLIG3B, FAM120A, TRMT2A, RBM4, OGDH, DDX47, AHNAK, HSPA4L, CAND1, KHSRP, FLII,
HNRNPH1, FUBP3, NDUFA8, RAB35, CDKN2AIP, CIRBP, H1-3, RTCA, MYH2, GPRC5A, DDX27, RPLP2, MTFMT, LSM7, NSRP1, CWF19L1, HK2, IQCB1, TFPI, RHBDD2, EEF1E1, KARS1, PPT1, PLS1, FHOD1,
SLIRP, FLNB, ATP5MF, COPG1, APOB, ALDH18A1, GNAT3, AKAP1, AGBL1, PPA2, AP3B1, PLIN3, PSMD11, PDHB, FASN, NUAK1, LARP1, RPL35, ACTN4, GCDH, PPP2R1A, PSMB2, MAPK14, LMNB1, PHB1,
TUBB8, NANS, TNK2, CSNK1E, SF3B5, MATR3, ARHGAP4, PCMT1, GANAB, RAMAC, CYCS, NOP9, TUBB6, CNBP, RPS5, HACD3, LAD1, HKDC1, MRPS16, LAGE3, KRT18, RAN, PRMT1, CELF2, MRPS35,
EPN1, CALR, COL17A1, FMR1, ESD, MYBBP1A, SARS1, RECQL, DDB2, RPSA, LIMA1, FBXO22, LAMA5, BYSL, PTBP2, TFB2M, EIF2AK2, RPS2, SEC61A1, PATL1, RPS18, LMNA, COXFA4, CHD3, ESYT2,
MCM6, HLTF, TUBB, RPS4X, PLEC, AHCY, METTL1, RPS19, LZTR1, CAMSAP3, SRSF9, EHHADH, GSTK1, FN1, LRRC59, MRPL16, ATG13, YWHAE, KIF2A, NUP155, PTBP1, GNAO1, MAP4, SF3A1, LSG1,
HEATR3, RBM22, DHCR7, STK4, SDHA, GTF3C1, SMARCA4, APOE, ACP1, EIF3D, CFL1, NAMPT, ZFP91, KIDINS220, DECR2, SERPINH1, CAVIN1, HSPA5, NCAPG, SPATS2L, ACTN1, RAB1B, SDAD1, DDB1, PPIH,
UBC, RBMS1, CDC5L, PUM3, BUD31, LYPLA1, POLR2E, HNRNPDL, SLC25A22, XPO4, HSPA4, RPL36, NQO1, POLD3, FXR1, RFC4, XPO7, EWSR1, ABT1, EEF1B2, LYAR, CCDC85C, KRT10, MACF1, RPS3,
SLC2A1, YTHDF2, PHF5A, CAMK1D, PYCR1, HEBP1, PUS7L, RACK1, MARK1, CYRIB, PSMD12, DDR1, SHMT2, MTA1, HSP90AA1, TJP1, IKBIP, STAT3, CUL4B, PTPN23, NOC4L, FKBP4, IRS4, GTF3C3, PFN1,
ATP2B1, UBA52, NELFE, AP1B1, ATP6V1A, TMED10, NUFIP2, ARL2, ANKFY1, HPSE, MSH6, PBXIP1, PKN2, STMN1, SNRNP48, RUVBL2, MARS1, COPA, SPTLC1, MAIP1, EIF4A2, TNIK, LANCL1, SRI, DST,
UQCRC2, SF3A3, HNRNPU, ADK, SLC25A12, PRKCSH, HNRNPM, EPS15, ECHS1, CCT8, KIF2C, GCN1, CORO1C, VASP, LARP4B, YBX3, HDLBP, CDK2, PRPF3, GNL3, SRP9, EDC4, RPL22, ADSL, DNM1,
MRPS26, HNRNPL, GOLGA7, MRPL11, DNAJA1, NIPSNAP1, ENKD1, RANBP1, MRPS14, NUDT21, DHX16, RNMT, HIRA, ATAD3A, ERI2, ATP5PB, CYFIP2, TOMM22, KRT14, SCN3A, ATG7, CBX3, ELOC, LUC7L3, RPL17,
MLEC, AP2S1, DDX6, HEATR1, RPL37A, HUWE1, ARF5, CAT, FERMT3, RPS20, XPO5, RPL3, MRPS7, IMP3, PNPLA6, HMGB1, TMED9, SRSF1, ATP5F1B, PRKAB2, MGME1, SCYL1, EIF3K, RFC3, MRPL43,
NONO, TRMT6, EMD, SDHB, NQO2, GUF1, PPIA, TUBB1, RPL38, UBE2S, GNAL, NACA, HNRNPLL, PKP3, MBD3, CCDC77, IARS1, SERPINB8, POLR2H, CPSF2, LMAN2, CCT6A, DCAF5, KRT13, PMVK,
HNRNPH3, GRB7, TTLL12, KRT78, KRT7, MRPS12, EIF3F, RPS6KA4, PAICS, TIMM23, PABPC3, PSMC3, S100A7, AKR7A2, AKAP8L, PPL, SLC25A33, DNAJC7, EEA1, PSMA7, WDTC1, PSMD2, POP1, NUDC

Link: http://www.ncbi.nlm.nih.gov/gene/51520
